# familial adult myoclonic epilepsy 7

Organism: Homo sapiens
Source: Rat Genome Database disease ontology annotations
Evidence codes: IAGP association of genotype and phenotype

A familial adult myoclonic epilepsy that has material basis in a heterozygous 5-bp repeat expansion in the RAPGEF2 gene on chromosome 4q32.1.

Genes annotated directly (1):
- RAPGEF2 (Rap guanine nucleotide exchange factor 2): IAGP from ClinVar; IAGP from OMIM; IAGP from ClinVar PMID:25741868

Identifier: DOID:0111694
Synonyms: BAFME7; BENIGN ADULT FAMILIAL MYOCLONIC EPILEPSY 7; FAME7; familial cortical myoclonic tremor and epilepsy 7; familial cortical myoclonic tremor with epilepsy 7; FCMTE7
Parent terms: is a autosomal dominant disease; is a familial adult myoclonic epilepsy
